# DNAJA1

Organism: Homo sapiens
Source: Harmonizome dataset Pathway Commons Protein-Protein Interactions
Set type: interacting protein
Association: protein-protein associations from low-throughput or high-throughput protein-protein interaction data
Measurement: association by data aggregation

DnaJ (Hsp40) homolog, subfamily A, member 1.  (NCBI Entrez Gene Database, 3301)

Genes (2207):
AAK1, AAMP, AARS1, ABCD1, ABCE1, ABCF1, ABCF3, ABHD12, ACACA, ACAT1, ACIN1, ACLY, ACOT8, ACSL1, ACSL3, ACSL4, ACSL5, ACTA1, ACTA2, ACTB, ACTBL2, ACTC1, ACTG1, ACTG2, ACTL6A,
ACTN1, ACTN2, ACTN3, ACTN4, ACTR1A, ACTR1B, ACTR2, ADK, ADNP, ADRM1, AFF4, AFG2A, AFG2B, AFG3L2, AGK, AGL, AGO1, AGO2, AGO3, AGO4, AGPAT5, AGPS, AHCTF1, AHCY, AHNAK,
AHSA1, AHSG, AICDA, AIFM1, AIMP1, AKAP8, AKAP8L, ALAD, ALB, ALDH18A1, ALDH1B1, ALDH1L2, ALDH2, ALDH3A2, ALDH8A1, ALDOA, ALG1, ALYREF, AMOTL1, AMPD1, AMT, ANAPC1, ANAPC2, ANAPC4, ANAPC5,
ANAPC7, ANGPT2, ANK2, ANKAR, ANKFY1, ANLN, ANXA11, ANXA2, ANXA7, AP1B1, AP1G1, AP1G2, AP1M2, AP2B1, AP2M1, AP3B1, APBB1IP, APEH, API5, APMAP, APOBEC3B, APPL1, AQR, AR, ARAP1,
ARCN1, ARF4, ARF5, ARFGEF1, ARFGEF2, ARFIP1, ARG1, ARGLU1, ARHGAP4, ARHGEF1, ARHGEF2, ARHGEF7, ARID1A, ARID4B, ARID5B, ARL2, ARL4D, ARL8A, ARL8B, ASB5, ASPH, ATAD1, ATAD2, ATAD3A, ATAD3B,
ATAD3C, ATG16L1, ATG2B, ATG3, ATG4A, ATG4B, ATG7, ATL3, ATM, ATP1A1, ATP1A2, ATP1A3, ATP1A4, ATP1B3, ATP2A1, ATP2A2, ATP2A3, ATP2B1, ATP2B2, ATP2B3, ATP2B4, ATP4A, ATP5F1A, ATP5F1B, ATP5F1C,
ATP5F1D, ATP5ME, ATP5MF, ATP5MG, ATP5MK, ATP5PB, ATP5PD, ATP5PF, ATP5PO, ATP6V1A, ATP6V1B2, ATP6V1G2, ATP6V1H, ATR, ATRX, ATXN10, ATXN2L, AUP1, AURKA, AURKB, AZGP1, B2M, B3GNT1, BABAM1, BABAM2,
BAG2, BAG3, BAG4, BAG5, BAG6, BAX, BAZ1A, BAZ1B, BCAP31, BCAR1, BCAR3, BCAS2, BCKDHA, BCL11A, BCL11B, BCL2L2-PABPN1, BCL7C, BCLAF1, BCS1L, BDH1, BEND5, BID, BLM, BOLA2, BPNT1,
BRCA1, BRD2, BRD4, BRD7, BRD8, BRIX1, BRMS1, BSG, BTAF1, BUB1, BUB1B, BUB3, BZW1, BZW2, C10orf90, C18orf32, C1orf52, C1QBP, C3, C8orf33, CAB39, CACYBP, CAD, CALB1, CALCOCO2,
CALM1, CALML5, CALR, CALU, CAMK2D, CAMK2G, CAND1, CANX, CAP1, CAPG, CAPN2, CAPNS1, CAPRIN1, CAPZA1, CAPZB, CARD10, CARD9, CARM1, CARS1, CAT, CAV1, CAV2, CBL, CBLB, CBR3,
CBS, CBX3, CBX5, CCDC124, CCDC47, CCDC85C, CCNB1, CCNC, CCNT1, CCT2, CCT3, CCT4, CCT5, CCT6A, CCT7, CCT8, CD58, CDC16, CDC20, CDC23, CDC26, CDC27, CDC37, CDC42EP1, CDC5L,
CDC73, CDCP1, CDIPT, CDK1, CDK12, CDK19, CDK2, CDK2AP1, CDK3, CDK8, CDK9, CDKN2A, CDKN2AIP, CDSN, CDYL, CEBPZ, CEP290, CEP57, CEPT1, CERS1, CFL1, CFTR, CHCHD3, CHCHD4, CHCHD6,
CHD1L, CHD3, CHD4, CHD7, CHD8, CHD9, CHEK1, CHERP, CHI3L1, CHP1, CHTOP, CIP2A, CIZ1, CKAP4, CKAP5, CKB, CKM, CKMT1A, CLASP1, CLCC1, CLGN, CLINT1, CLN6, CLNS1A, CLP1,
CLPB, CLPP, CLPTM1, CLPX, CLTA, CLTC, CLTCL1, CMSS1, CNN3, CNOT1, CNOT10, CNOT11, CNOT12, CNOT3, CNP, CNTNAP2, COA6, COLGALT1, COMT, COPA, COPB1, COPB2, COPE, COPG1, COPG2,
COPS3, COPS5, COPS6, COQ8A, CORO7, COX17, COX4I1, COX5A, COX6C, COXFA4, CPLX1, CPNE3, CPSF1, CPSF2, CPSF3, CPSF4, CPSF6, CPSF7, CPT1A, CPT2, CRISPLD2, CSDE1, CSE1L, CSK, CSNK2A1,
CSNK2A2, CSTA, CSTB, CSTF1, CSTF3, CTNNA1, CTNND1, CTPS1, CTPS2, CTSA, CTTN, CUL1, CUL2, CUL3, CUL4A, CUL4B, CUL5, CWC15, CYB5B, CYB5R3, CYB5R4, CYC1, CYFIP1, CYFIP2, CYP2C8,
CYP51A1, CYRIA, CYRIB, DAD1, DAP3, DARS1, DARS2, DAZAP1, DBT, DCD, DCTN1, DCTN2, DDAH1, DDB1, DDOST, DDX1, DDX17, DDX19A, DDX19B, DDX20, DDX21, DDX23, DDX24, DDX27, DDX31,
DDX39A, DDX39B, DDX3X, DDX3Y, DDX4, DDX41, DDX42, DDX46, DDX47, DDX5, DDX50, DDX52, DDX6, DENND3, DEPDC7, DGAT2L7P, DHCR24, DHCR7, DHRS7, DHRS7B, DHX15, DHX16, DHX30, DHX36, DHX57,
DHX8, DHX9, DIAPH1, DIAPH3, DICER1, DIDO1, DIMT1, DIS3, DKC1, DLAT, DLD, DLST, DMAP1, DNAAF4, DNAJA2, DNAJA3, DNAJA4, DNAJB1, DNAJB11, DNAJB12, DNAJB2, DNAJB6, DNAJB8, DNAJC10, DNAJC11,
DNAJC13, DNAJC7, DNAJC9, DNALI1, DNM1, DNM1L, DNM2, DNM3, DNTTIP1, DNTTIP2, DOCK1, DOCK2, DOCK5, DOCK7, DOCK8, DOK1, DOK7, DPF2, DPM1, DPM3, DPYSL2, DRC4, DRG1, DSG1, DSG4,
DSP, DTD1, DTYMK, DUT, DYNC1H1, DYNC1I2, DYNC1LI1, DYNC1LI2, DYNLL1, EBNA1BP2, ECH1, ECPAS, ECT2, EDC4, EEF1A1, EEF1A1P5, EEF1A2, EEF1AKMT3, EEF1B2, EEF1D, EEF1E1, EEF1G, EEF2, EEFSEC, EFNB1,
EFTUD2, EGFR, EHD1, EHD4, EHMT1, EIF2AK2, EIF2B3, EIF2B4, EIF2D, EIF2S1, EIF2S2, EIF2S3, EIF3B, EIF3D, EIF3E, EIF3F, EIF3G, EIF3H, EIF3I, EIF3L, EIF4A1, EIF4A2, EIF4A3, EIF4B, EIF4G1,
EIF4G2, EIF4G3, EIF5A, EIF5A2, EIF5B, EIF6, ELAVL1, ELF2, ELL2, ELMO2, ELOB, ELOC, ELP1, EMD, EMSY, ENAH, ENDOG, ENO1, ENO2, ENO3, EPB41L3, EPHA2, EPHB4, EPHX1, EPPK1,
EPRS1, EPS8L2, ERAL1, ERBB2, ERBB3, ERC2, ERCC1, ERCC6L, ERG, ERGIC3, ERH, ERLIN1, ERLIN2, ERP44, ERRFI1, ESYT1, ESYT2, ETF1, ETV5, ETV6, EWSR1, EXOC1, EXOC2, EXOC3, EXOC4,
EXOC5, EXOC7, EXOSC1, EXOSC10, EXOSC2, EXOSC3, EXOSC4, EXOSC6, EXOSC9, F8, FAF1, FAF2, FAM120A, FAM162A, FAM186B, FAM234B, FANCD2, FANCI, FAR1, FARSA, FASN, FASTKD4, FAT1, FAU, FBL,
FBLN1, FBXO2, FBXO25, FBXO6, FDFT1, FEN1, FERMT1, FH, FHL2, FHOD1, FIP1L1, FKBP4, FKBP5, FKBP8, FLCN, FLG2, FLNA, FLNC, FLYWCH2, FNIP1, FOXK1, FOXK2, FRMD5, FSCN1, FTO,
FTSJ3, FUBP1, FUS, FYCO1, FYTTD1, FZR1, G3BP1, G3BP2, GABARAP, GABARAPL2, GABRB1, GALK1, GANAB, GAPDH, GAR1, GARS1, GART, GATAD2A, GATAD2B, GCDH, GCFC2, GCN1, GDI1, GDI2, GDPD1,
GEMIN2, GEMIN4, GEMIN6, GFAP, GFPT1, GFPT2, GID8, GIGYF1, GIGYF2, GLA, GLUD1, GM2A, GMDS, GMPPA, GMPS, GNA12, GNA13, GNA14, GNAI1, GNAI2, GNAI3, GNAL, GNAO1, GNAS, GNAT3,
GNB1, GNB2, GNB3, GNB4, GNL3, GNPAT, GOLGA2, GOLGB1, GPAT4, GPC4, GPC6, GPI, GPR37, GPS2, GRB10, GRB2, GRB7, GRK2, GRK3, GRSF1, GRWD1, GSDME, GSE1, GSPT1, GSTK1,
GSTM1, GSTP1, GTF2I, GTF3C1, GTF3C2, GTF3C3, GTF3C4, GTF3C5, GTF3C6, GTPBP1, GTPBP4, GUCY2F, GUK1, GULP1, H1-0, H1-10, H1-2, H1-4, H2AC19, H2AC4, H2AC7, H2AZ2, H2BC13, H2BC21, H2BC3,
H2BC7, H3-4, H3C2, H4C6, HACD3, HADHA, HADHB, HARS1, HAT1, HAUS7, HAX1, HBA2, HBD, HBS1L, HCFC1, HCLS1, HDAC1, HDAC10, HDAC11, HDAC2, HDAC5, HDAC6, HDGF, HDIP1, HDLBP,
HEATR1, HEATR3, HECTD1, HELLS, HHIP, HIC2, HIGD1A, HIP1R, HIRA, HIRIP3, HIVEP1, HJURP, HK1, HLA-A, HLA-B, HLA-C, HLTF, HM13, HMG20A, HMG20B, HMGCL, HNRNPA0, HNRNPA1, HNRNPA2B1, HNRNPA3,
HNRNPAB, HNRNPC, HNRNPCL1, HNRNPD, HNRNPDL, HNRNPF, HNRNPH1, HNRNPH2, HNRNPH3, HNRNPK, HNRNPL, HNRNPM, HNRNPR, HNRNPU, HNRNPUL1, HNRNPUL2, HP1BP3, HPRT1, HRNR, HSD17B10, HSD17B12, HSD17B4, HSDL2, HSP90AA1, HSP90AA2P,
HSP90AA4P, HSP90AB1, HSP90AB2P, HSP90AB4P, HSP90B1, HSPA12A, HSPA1B, HSPA1L, HSPA2, HSPA4, HSPA4L, HSPA5, HSPA6, HSPA7, HSPA8, HSPA9, HSPB1, HSPBP1, HSPD1, HSPE1, HSPH1, HTATSF1, HTR7, HTT, HUWE1,
HYOU1, IARS1, ICAM1, IDH1, IDH2, IFIH1, IGF2BP1, IGF2BP2, IGF2BP3, IGHA1, IGHG1, IGKC, IK, IKBIP, IKBKB, IKBKG, IKZF1, ILF2, ILF3, ILK, ILKAP, IMMT, IMPDH2, INSR, INTS1,
INTS12, INTS13, INTS3, INTS6, INTS8, IPO4, IPO5, IPO7, IPO8, IPO9, IQCB1, IQGAP1, IQGAP2, IQGAP3, IQSEC1, IRAK1, IRGQ, IRS4, ITGA11, ITGB2, ITPK1, JAK1, JUP, KANSL1, KARS1,
KBTBD6, KBTBD7, KCNH2, KCNQ4, KCTD12, KDELR2, KDM1A, KEAP1, KHDRBS1, KHSRP, KIF11, KIF20A, KIF21A, KIF27, KIF2A, KIF2C, KIF4A, KIF5A, KIF5B, KIF5C, KIFBP, KLC1, KLHDC2, KLHL12, KMT2D,
KMT5C, KNL1, KNSTRN, KPNA1, KPNA2, KPNB1, KRT1, KRT10, KRT13, KRT14, KRT16, KRT17, KRT2, KRT24, KRT27, KRT3, KRT31, KRT33B, KRT35, KRT5, KRT6A, KRT6B, KRT6C, KRT71, KRT75,
KRT76, KRT77, KRT78, KRT80, KRT82, KRT85, KRT9, KRTCAP2, KTI12, KTN1, KYAT3, LAGE3, LAMP1, LANCL1, LARP1, LARS1, LAS1L, LBR, LCP1, LDHA, LDHAL6A, LDHB, LDLRAP1, LENG9, LETM1,
LGALS3BP, LGALS4, LGMN, LIMS1, LIN7A, LLGL1, LLGL2, LMAN1, LMAN2, LMBR1, LMNA, LMO7, LOX, LPCAT1, LPCAT2, LRPPRC, LRRC1, LRRC15, LRRC40, LRRC47, LRRC59, LRRC8C, LRRK1, LRRK2, LRWD1,
LSM2, LTN1, LTV1, LUC7L2, LUC7L3, LYAR, LYPLAL1, LZTR1, M6PR, MACC1, MACF1, MAD1L1, MAD2L1, MAEL, MAG, MAGED1, MAGED2, MAGEE2, MAIP1, MAN1B1, MAP1A, MAP1B, MAP1LC3A, MAP1S, MAP2K2,
MAP2K3, MAP2K4, MAP2K7, MAP3K1, MAP3K14, MAP3K3, MAP3K7, MAP4, MAP7, MAP7D1, MAPK1, MAPRE1, MARK2, MARS1, MASP1, MAT2A, MATR3, MBD2, MBD3, MCCC2, MCM2, MCM3, MCM4, MCM6, MCM7,
MDH1, MDH2, MDN1, MED1, MED10, MED11, MED12, MED12L, MED13, MED13L, MED14, MED15, MED16, MED17, MED18, MED19, MED20, MED21, MED22, MED23, MED24, MED25, MED26, MED27, MED28,
MED29, MED30, MED31, MED4, MED6, MED7, MED8, MED9, MELK, METTL13, METTL23, MFAP4, MGME1, MGST1, MGST3, MICOS13, MIDEAS, MIER1, MIF, MLF2, MLH1, MLKL, MLLT11, MMS19, MOGS,
MON2, MORF4L1, MORF4L2, MOV10, MPP2, MRE11, MRPL16, MRPS11, MRPS14, MRPS17, MRPS22, MRPS23, MRPS27, MRPS28, MSH2, MSH5, MSH6, MSR1, MTA1, MTA2, MTA3, MTAP, MTDH, MTHFD1, MTHFD1L,
MTHFD2, MTPN, MTREX, MTX1, MVP, MYBBP1A, MYCBP, MYCBP2, MYH14, MYH9, MYL1, MYL6, MYLK2, MYO15B, MYO1B, MYO1C, MYO1D, MYO1E, MYO1F, MZT2A, MZT2B, NACC1, NAP1L1, NAP1L4, NARS1,
NAT1, NAT10, NBN, NBR1, NCAPD2, NCAPG, NCAPH, NCBP1, NCKAP1L, NCLN, NCOA5, NCOA7, NCOR1, NCOR2, NCSTN, NDC80, NDUFA10, NDUFA13, NDUFA5, NDUFA8, NDUFAF3, NDUFAF4, NDUFB4, NDUFS1, NDUFS2,
NDUFS3, NDUFS7, NEDD4, NEFM, NEK1, NEK9, NELFB, NELFCD, NF1, NF2, NFIC, NFKB1, NFKB2, NHERF2, NIBAN1, NIBAN2, NIP7, NIPBL, NIPSNAP1, NIPSNAP2, NKRF, NLRX1, NME1, NME2, NME2P1,
NOC3L, NOC4L, NOL8, NOLC1, NOM1, NOMO1, NOMO2, NOMO3, NONO, NOP2, NOP56, NOP58, NOS2, NPM1, NR2C2, NR2F2, NR2F6, NRCAM, NRDC, NRG1, NSDHL, NSF, NSMAF, NSUN2, NSUN5,
NTPCR, NUCLEOLIN, NUDC, NUDT1, NUDT16L1, NUDT21, NUDT3, NUDT5, NUF2, NUMA1, NUP107, NUP133, NUP153, NUP155, NUP160, NUP188, NUP205, NUP210, NUP214, NUP37, NUP50, NUP85, NUP88, NUP93, NUP98,
NXF1, OAT, OBI1, OCIAD2, OFD1, OGDH, OGDHL, OLA1, OPLAH, ORC2, ORC3, OSBPL8, OSGEP, OTUD4, OTULINL, OXCT1, OXSR1, P4HA1, P4HB, PABPC1, PABPC3, PABPC4, PABPN1, PACRG, PACS1,
PAFAH1B1, PAICS, PAIP2, PAK1, PAK4, PAN2, PARD6B, PARD6G, PARP1, PARP4, PARVA, PARVB, PAXBP1, PAXIP1, PBRM1, PCBD1, PCBP1, PCBP2, PCF11, PCK1, PCMT1, PCNA, PCNT, PCP4, PCP4L1,
PCYOX1, PDCD11, PDCD6, PDCD6IP, PDHA1, PDHB, PDIA3, PDIA6, PDLIM7, PDRG1, PDXK, PEA15, PEBP1, PEF1, PELO, PELP1, PES1, PEX19, PFDN1, PFDN2, PFDN5, PFDN6, PFKL, PFKM, PFKP,
PFN1, PFN2, PGAM1, PGAM5, PGD, PGK1, PGM3, PGRMC1, PGRMC2, PHB1, PHB2, PHF21A, PHGDH, PHIP, PHLDA1, PI4KA, PICALM, PIK3CA, PIK3CB, PIK3R1, PIK3R2, PIK3R3, PIK3R4, PIKFYVE, PKDREJ,
PKM, PKN2, PKP1, PKP2, PKP3, PLAA, PLEC, PLIN3, PLK1, PLOD1, PLOD3, PLRG1, PLS1, PLS3, PML, PNKD, PNN, POFUT2, POGZ, POLD1, POLDIP2, POLE, POLR1A, POLR1C, POLR2A,
POLR2B, POLR2C, POLR2D, POLR2E, POLR2F, POLR2G, POLR2H, POLR2I, POLR2J, POLR2L, POLR3D, POLR3E, PPA1, PPA2, PPAN, PPFIA1, PPIA, PPIG, PPM1D, PPP1CA, PPP1CB, PPP1CC, PPP2CA, PPP2CB, PPP2R1A,
PPP2R1B, PPP2R2A, PPP2R2B, PPP2R5C, PPP2R5E, PPP3CB, PPP3R1, PPP6C, PPP6R1, PPP6R3, PPT1, PRCC, PRDX1, PRDX2, PRDX3, PRDX4, PRDX6, PRH2, PRICKLE3, PRKAA1, PRKACA, PRKACB, PRKAG1, PRKAR1A, PRKAR2A,
PRKCD, PRKCI, PRKCZ, PRKDC, PRKN, PRMT1, PRMT5, PRP4K, PRPF19, PRPF3, PRPF31, PRPF38B, PRPF39, PRPF40A, PRPF6, PRPF8, PRPH, PRPS1, PRR4, PSAP, PSIP1, PSMA1, PSMA2, PSMA3, PSMA4,
PSMA5, PSMA6, PSMA7, PSMB1, PSMB2, PSMB3, PSMB5, PSMB6, PSMB7, PSMC1, PSMC2, PSMC3, PSMC4, PSMC5, PSMC6, PSMD1, PSMD11, PSMD12, PSMD13, PSMD14, PSMD2, PSMD3, PSMD5, PSMD6, PSMD7,
PSME3, PSPC1, PSTPIP2, PTBP1, PTBP2, PTBP3, PTCD3, PTGES2, PTGES3, PTGS2, PTK2, PTK2B, PTOV1, PTP4A3, PTPN1, PTPN11, PTRH2, PTS, PTTG1, PUF60, PUM1, PUM2, PURA, PWP1, PXN,
PYCR1, PYCR2, PYGB, PYGL, QARS, QDPR, QPCTL, RAB10, RAB11A, RAB11FIP5, RAB14, RAB1A, RAB1B, RAB21, RAB2A, RAB35, RAB3C, RAB3GAP2, RAB4A, RAB5B, RAB5C, RAB6A, RAB7A, RAB8A, RAC2,
RACGAP1, RACK1, RAD18, RAD21, RAD23A, RAD23B, RAD50, RADX, RAE1, RAI14, RALY, RANBP1, RANBP2, RANBP6, RANBP9, RANGAP1, RARS1, RASSF1, RASSF5, RAVER1, RB1, RBBP4, RBBP5, RBBP6, RBBP7,
RBM10, RBM12B, RBM12B-AS1, RBM14, RBM15, RBM15B, RBM17, RBM22, RBM28, RBM3, RBM34, RBM39, RBM4, RBM45, RBM4B, RBM7, RBMX, RBMXL2, RCBTB1, RCC2, RCN1, RCN2, RCOR1, RCOR2, RCOR3,
RDH11, RDH13, RELA, RFC1, RFC2, RFC3, RFC4, RFC5, RFT1, RFX1, RFX5, RHBDD2, RIF1, RING1, RIOK1, RIPK1, RIPK3, RNF130, RNF17, RNF2, RNF32-DT, RNH1, RNMT, RNPEP, RNPS1,
RO60, ROCK2, RPAP2, RPAP3, RPF2, RPL10, RPL10A, RPL10L, RPL11, RPL12, RPL13, RPL13A, RPL14, RPL15, RPL17, RPL18, RPL18A, RPL19, RPL21, RPL22, RPL23, RPL23A, RPL24, RPL26, RPL26L1,
RPL27, RPL27A, RPL28, RPL29, RPL3, RPL30, RPL31, RPL34, RPL35, RPL35A, RPL36, RPL37A, RPL38, RPL4, RPL5, RPL6, RPL7, RPL7A, RPL7L1, RPL8, RPLP0, RPLP1, RPLP2, RPN1, RPN2,
RPS10, RPS10P5, RPS11, RPS12, RPS13, RPS14, RPS15A, RPS16, RPS17, RPS18, RPS19, RPS2, RPS20, RPS23, RPS24, RPS25, RPS26, RPS27, RPS28, RPS3, RPS3A, RPS4X, RPS4Y1, RPS5, RPS6,
RPS6KA1, RPS6KA2, RPS6KA3, RPS6KA4, RPS6KB2, RPS7, RPS8, RPS9, RPSA, RPTN, RRAS2, RRBP1, RREB1, RRM1, RRP1, RRP12, RRS1, RSL1D1, RTCB, RTN4, RTRAF, RUNX1, RUVBL1, RUVBL2, RXRB,
S100A10, S100A11, S100A14, S100A16, S100A2, S100A7, S100A9, SACM1L, SAFB, SAFB2, SAMHD1, SAP130, SAP18, SARNP, SART1, SART3, SCAF8, SCAMP3, SCCPDH, SCFD1, SCFD2, SCO2, SCRIB, SCYL1, SCYL2,
SDF2L1, SDF4, SDHA, SDHB, SEC16A, SEC22B, SEC23A, SEC23B, SEC24A, SEC24B, SEC24C, SEC31A, SEC31B, SEC61A1, SEC61A2, SEC61B, SEC63, SEH1L, SENP3, SEPTIN7, SEPTIN9, SERBP1, SERPINA12, SERPINB3, SERPINB8,
SERPINH1, SET, SETX, SF3A1, SF3A2, SF3A3, SF3B1, SF3B2, SF3B3, SF3B4, SFI1, SFN, SFPQ, SFXN1, SFXN3, SGPL1, SH3BGRL2, SH3BP1, SHC1, SHOC2, SHROOM3, SIN3A, SIRT7, SKP1, SLC16A1,
SLC1A5, SLC25A1, SLC25A10, SLC25A11, SLC25A12, SLC25A13, SLC25A18, SLC25A19, SLC25A21, SLC25A22, SLC25A24, SLC25A3, SLC25A33, SLC25A4, SLC25A42, SLC25A5, SLC25A6, SLC2A1, SLC37A4, SLC39A7, SLC3A2, SLC5A3, SLC7A5, SLFN5, SLIRP,
SLK, SMAP1, SMARCA2, SMARCA4, SMARCA5, SMARCAD1, SMARCB1, SMARCC1, SMARCC2, SMARCD1, SMARCE1, SMC1A, SMC2, SMC3, SMC4, SMCHD1, SMN2, SNAPC4, SND1, SNRNP200, SNRNP27, SNRNP40, SNRNP70, SNRPA, SNRPA1,
SNRPB, SNRPB2, SNRPC, SNRPD1, SNRPD2, SNRPD3, SNRPE, SNRPF, SNRPG, SNUPN, SNW1, SNX12, SNX2, SNX4, SON, SOX2, SPAG17, SPAG5, SPATA24, SPATA7, SPEN, SPG7, SPIN1, SPTAN1, SPTBN1,
SPTBN4, SPTLC1, SPTLC2, SQOR, SQSTM1, SREK1, SRP19, SRP54, SRP68, SRP72, SRP9, SRPRA, SRPRB, SRPX, SRRM1, SRRM2, SRRT, SRSF1, SRSF10, SRSF11, SRSF2, SRSF3, SRSF4, SRSF5, SRSF6,
SRSF7, SRSF9, SSB, SSBP1, SSR1, SSR3, SSR4, SSUH2, ST13, STAB1, STAG1, STAG2, STAT1, STAT2, STAT3, STBD1, STIP1, STK24, STK3, STK38, STK4, STOML2, STRAP, STRBP, STT3A,
STT3B, STUB1, STXBP1, STXBP2, SUCLA2, SUDS3, SUGT1, SUMO1, SUMO2, SUMO4, SUN2, SUPT16H, SUPV3L1, SURF4, SUZ12, SV2A, SVOPL, SYMPK, SYN2, SYNCRIP, SYNE2, SYNGR1, SYNJ2BP, TAB1, TAB2,
TAF1, TAF12, TAF15, TAF5L, TAF9, TAGLN2, TANC2, TAOK1, TARDBP, TARS1, TARS2, TBC1D15, TBC1D2B, TBCD, TBL1XR1, TCOF1, TCP1, TCP11L1, TECR, TEFM, TEX10, TFG, TFIP11, TFRC, TGM1,
TGM3, THAP1, THBS1, THEM6, THOC1, THOC2, THOC6, THRAP3, TIA1, TIAL1, TIMM10, TIMM13, TIMM21, TIMM23, TIMM50, TIMMDC1, TLN1, TLN2, TM4SF1, TM9SF2, TM9SF4, TMC1, TMED10, TMED2, TMED9,
TMEM109, TMEM160, TMEM161A, TMEM205, TMEM33, TMEM43, TMLHE, TMOD3, TMPO, TMX1, TNFAIP2, TNFRSF14, TNFRSF1A, TNFRSF1B, TNK2, TNKS, TNPO1, TNPO2, TNPO3, TNRC6A, TNRC6B, TNS2, TOMM22, TOMM34, TOMM70,
TOP1, TOR1AIP1, TOX4, TP53, TPI1, TPP1, TPR, TPX2, TRA2A, TRA2B, TRADD, TRAF1, TRAF2, TRAF6, TRAFD1, TRAP1, TRIM21, TRIM27, TRIM28, TRIM29, TRIM41, TRIM45, TRIP12, TRIP13, TRMT112,
TRMT1L, TRRAP, TRUB1, TSG101, TSLIG3A, TSLIG3B, TSR1, TSR2, TTBK2, TTC1, TTC27, TTC4, TTF2, TTI1, TTK, TTN, TUBA1A, TUBA1B, TUBA1C, TUBA3C, TUBA3E, TUBA4A, TUBA4B, TUBA8, TUBAL3,
TUBB, TUBB1, TUBB2A, TUBB2B, TUBB3, TUBB4A, TUBB4B, TUBB6, TUBB8, TUBG1, TUBGCP2, TUBGCP3, TUBGCP4, TUBGCP5, TUBGCP6, TUFM, TUT4, TWF1, TWF2, TXN, TXNDC5, U2AF1, U2AF2, U2SURP, UBA1,
UBA5, UBA52, UBA7, UBASH3B, UBB, UBC, UBD, UBE2C, UBE2K, UBE2L3, UBE2M, UBE2N, UBE2Q1, UBE2S, UBE2V1, UBE3A, UBE3B, UBE3C, UBL4A, UBN1, UBR5, UBTF, UCHL1, UCHL5, UFL1,
UMPS, UNC45A, UNC80, UPF1, UPF2, UQCRC1, UQCRC2, USO1, USP10, USP15, USP24, USP39, USP47, USP48, USP7, USP9X, UTP14A, UTP18, UTP4, UTP6, VAC14, VAMP2, VAMP3, VAPA, VAPB,
VARS1, VASP, VAT1, VBP1, VCP, VDAC1, VDAC2, VDAC3, VHL, VIM, VPS33A, VPS33B, VPS35, VPS36, VPS4A, VPS51, VPS54, VRK1, VSIG8, WAPL, WASF1, WASF2, WASHC5, WBP2, WBP4,
WDFY3, WDR18, WDR33, WDR36, WDR5, WDR6, WDR62, WDR74, WDR77, WIZ, WRNIP1, XAB2, XPO1, XPO4, XPO5, XPO6, XPO7, XPOT, XRCC4, XRCC5, XRCC6, XRN2, YAE1, YBX1, YBX2,
YBX3, YEATS4, YES1, YLPM1, YME1L1, YTHDC2, YTHDF2, YWHAB, YWHAE, YWHAG, YWHAH, YWHAQ, YWHAZ, YY1, ZBTB7C, ZBTB9, ZC3H4, ZC3HAV1L, ZC3HC1, ZCCHC10, ZCCHC8, ZFR, ZMPSTE24, ZMYM2, ZMYM3,
ZNF217, ZNF281, ZNF326, ZNF510, ZNF638, ZNG1F, ZWILCH

Link: http://www.ncbi.nlm.nih.gov/gene/3301
